Organism: Xenopus tropicalis
Source: Alliance of Genome Resources disease annotations
Further genes annotated only to more specific terms: 383
Evidence codes: IEA electronic annotation

Associated genes (28):
- ace (angiotensin I converting enzyme): marker via orthology, IEA based on ACE (Hsa)
- apoe (apolipoprotein E): implicated via orthology, IEA based on APOE (Hsa)
- arhgap44 (Rho GTPase activating protein 44): marker via orthology, IEA based on ARHGAP44 (Hsa)
- chrna3l (cholinergic receptor, nicotinic alpha 3 like): implicated via orthology, IEA based on CHRNA3 (Hsa)
- crkl (v-crk avian sarcoma virus CT10 oncogene homolog-like): marker via orthology, IEA based on CRKL (Hsa)
- ctnnb1 (catenin beta 1): implicated via orthology, IEA based on Ctnnb1 (Rno)
- cyp24a1 (cytochrome P450 family 24 subfamily A member 1): implicated via orthology, IEA based on CYP24A1 (Hsa)
- dnmt1 (DNA methyltransferase 1): implicated via orthology, IEA based on Dnmt1 (Rno)
- dnmt3a (DNA (cytosine-5-)-methyltransferase 3 alpha): implicated via orthology, IEA based on Dnmt3a (Rno)
- ercc1 (excision repair cross-complementation group 1): implicated via orthology, IEA based on Ercc1 (Rno)
- foxa1 (forkhead box A1): implicated via orthology, IEA based on FOXA1 (Hsa)
- jak2 (Janus kinase 2 (a protein tyrosine kinase)): marker via orthology, IEA based on JAK2 (Hsa)
- LOC100497157 (tubulin alpha-1A chain): implicated via orthology, IEA based on TUB3 (Sce)
- map2k7 (mitogen-activated protein kinase kinase 7): implicated via orthology, IEA based on MAP2K7 (Hsa)
- mdc1 (mediator of DNA damage checkpoint 1): marker via orthology, IEA based on MDC1 (Hsa)
- mlh1 (mutL homolog 1): implicated via orthology, IEA based on Mlh1 (Rno)
- muc4.2 (mucin 4 gene 2): marker via orthology, IEA based on MUC4 (Hsa)
- sox9 (SRY-box 9): implicated via orthology, IEA based on SOX9 (Hsa)
- strap (serine/threonine kinase receptor associated protein): implicated via orthology, IEA based on STRAP (Hsa)
- tuba1al (tubulin alpha 1a like): implicated via orthology, IEA based on TUB3 (Sce)
- tuba1b (tubulin alpha 1b): implicated via orthology, IEA based on TUB3 (Sce)
- tuba1c (tubulin alpha 1c): implicated via orthology, IEA based on TUB3 (Sce)
- tuba1cl (tubulin alpha 1c like gene 1): implicated via orthology, IEA based on TUB3 (Sce)
- tuba1cl.3 (tubulin alpha 1c like, gene 3): implicated via orthology, IEA based on TUB3 (Sce)
- tuba1l (tubulin alpha 1 like): implicated via orthology, IEA based on TUB3 (Sce)
- tuba4a (tubulin alpha 4a): implicated via orthology, IEA based on TUB3 (Sce)
- tuba5 (tubulin alpha 5): implicated via orthology, IEA based on TUB3 (Sce)
- tubal3 (tubulin alpha like 3 gene 1): implicated via orthology, IEA based on TUB3 (Sce)

Disease: lung carcinoma
A lung cancer that has material basis in abnormally proliferating cells derives from epithelial cells and is located in the lungs and has symptom cough and has symptom chest discomfort or pain and has symptom weight loss and has symptom hemoptysis.
Identifier: DOID:3905
Synonyms: carcinoma of lung
Parent terms: is a lung cancer; is a carcinoma
Child terms with annotated genes: lung pleomorphic carcinoma (2); lung non-small cell carcinoma (376); lung small cell carcinoma (50); asbestos-related lung carcinoma (8)
